Gene set: CALML3
Species: Homo sapiens
Database: Enrichr library BioPlex 2017
Set type: proteins that physically interact with the named protein or belong to its complex
Resource: http://bioplex.hms.harvard.edu/

Genes (36):
- ACTMAP (actin maturation protease)
- CCDC82 (coiled-coil domain containing 82)
- CD72 (CD72 molecule)
- CDK15 (cyclin dependent kinase 15)
- CFAP97D1 (CFAP97 domain containing 1)
- COASY (Coenzyme A synthase)
- DDX19B (DEAD-box helicase 19B)
- ELMO1 (engulfment and cell motility 1)
- FBXL4 (F-box and leucine rich repeat protein 4)
- FCF1 (FCF1 rRNA-processing protein)
- FRMD1 (FERM domain containing 1)
- FTH1 (ferritin heavy chain 1)
- GDF5 (growth differentiation factor 5)
- GMCL1 (germ cell-less 1, spermatogenesis associated)
- GPR18 (G protein-coupled receptor 18)
- IL31RA (interleukin 31 receptor A)
- KHDC4 (KH domain containing 4, pre-mRNA splicing factor)
- KIR3DS1 (killer cell immunoglobulin like receptor, three Ig domains and short cytoplasmic tail 1)
- OR51E2 (olfactory receptor family 51 subfamily E member 2)
- PDE4DIP (phosphodiesterase 4D interacting protein)
- PHAF1 (phagophore assembly factor 1)
- PI4KA (phosphatidylinositol 4-kinase alpha)
- POC5 (POC5 centriolar protein)
- PYHIN1 (pyrin and HIN domain family member 1)
- RAB11B (RAB11B, member RAS oncogene family)
- RBM24 (RNA binding motif protein 24)
- RSPH10B2 (radial spoke head 10 homolog B2)
- SEMG2 (semenogelin 2)
- SF3A1 (splicing factor 3a subunit 1)
- SINHCAF (SIN3-HDAC complex associated factor)
- SUSD3 (sushi domain containing 3)
- TEX35 (testis expressed 35)
- TNFRSF19 (TNF receptor superfamily member 19)
- YJU2 (YJU2 splicing factor homolog)
- ZNF354C (zinc finger protein 354C)
- ZSCAN12 (zinc finger and SCAN domain containing 12)
